SLC39A2 (Homo sapiens): relations recorded in MSigDB transcription factor motif sets

SLC39A2 has its expression controlled by MAZ; PAX2; PITX2; TFAP4.